WASH complex
Rattus norvegicus, Gene Ontology annotations

A protein complex that localizes at the surface of endosomes, where it recruits and activates the Arp2/3 complex to induce actin polymerization. In human, the WASH complex is composed of F-actin-capping protein subunits alpha and beta, WASH1, FAM21, KIAA1033, KIAA0196 and CCDC53.

Identifier: GO:0071203
Parent terms: is a protein-containing complex; part of cytoplasm
Aspect: cellular component
Evidence codes: IBA biological aspect of ancestor; IEA electronic annotation; ISO sequence orthology; ISS sequence or structural similarity

Genes annotated directly (12):
- Washc2c (WASH complex subunit 2C): part of, ISS; IBA; ISO
- Washc5 (WASH complex subunit 5): part of, IEA; IBA; ISO
- Washc3 (WASH complex subunit 3): part of, IEA; IBA; ISO
- Dnajc13 (DnaJ heat shock protein family (Hsp40) member C13): colocalizes with, IEA | part of, ISO
- Capzb (capping actin protein of muscle Z-line subunit beta): part of, ISS; ISO
- Rcsd1 (RCSD domain containing 1): part of, IBA
- Washc1 (WASH complex subunit 1): part of, IEA; ISS; IBA; ISO
- Tbc1d23 (TBC1 domain family, member 23): colocalizes with, IEA | part of, ISO
- Washc4 (WASH complex subunit 4): part of, IEA; IBA; ISO
- Capza1 (capping actin protein of muscle Z-line subunit alpha 1): part of, ISS; ISO
- Wipf3 (WAS/WASL interacting protein family, member 3): part of, IEA; IBA
- Snx27 (sorting nexin 27): colocalizes with, ISS | part of, ISO
